Organism: Xenopus laevis
Source: Alliance of Genome Resources disease annotations
Evidence codes: IEA electronic annotation

Associated genes (2):
- trrap.L (transformation/transcription domain-associated protein L homeolog): implicated via orthology, IEA based on TRRAP (Hsa)
- trrap.S (transformation/transcription domain-associated protein S homeolog): implicated via orthology, IEA based on TRRAP (Hsa)

Disease: autosomal dominant nonsyndromic deafness 75
An autosomal dominant nonsyndromic deafness that has material basis in heterozygous mutation in the TRRAP gene on chromosome 7q22.1.
Identifier: DOID:0112166
Synonyms: autosomal dominant deafness 75; DFNA75; HEARING LOSS, AUTOSOMAL DOMINANT 75
Parent terms: is a autosomal dominant nonsyndromic deafness
